Organism: Drosophila melanogaster
Source: FlyBase gene groups

Members (4):
- tRNA:Ser-CGA-1-1 (transfer RNA:Serine-CGA 1-1)
- tRNA:Ser-CGA-1-2 (transfer RNA:Serine-CGA 1-2)
- tRNA:Ser-CGA-1-3 (transfer RNA:Serine-CGA 1-3)
- tRNA:Ser-CGA-1-4 (transfer RNA:Serine-CGA 1-4)

Gene group: Cytosolic serine-cga transfer rnas (TRNA-C-SER-CGA)
Identifier: FBgg0000447
Parent terms: subgroup of Cytosolic serine transfer rnas (TRNA-C-SER)
